# melanosome localization

Organism: Danio rerio
Source: ZFIN single-gene phenotypes, by affected structure or process
Aspect: biological process

Any process in which a melanosome is transported to, and/or maintained in, a specific location within the cell.

Genes whose perturbation gives this phenotype (10):
- atoh7 (atonal bHLH transcription factor 7): (disrupted) atoh7<th241/th241> ZDB-PUB-110110-35
- crhb (corticotropin releasing hormone b): (disrupted) WT + MO1-crhb ZDB-PUB-110110-35
- fad: (disrupted) fad<tm63c/tm63c> ZDB-PUB-061010-4
- inpp5b (inositol polyphosphate-5-phosphatase B): (disrupted) WT + MO2-inpp5b ZDB-PUB-130710-85
- kif3a (kinesin family member 3A): (disrupted) kif3a<sa1617/sa1617> ZDB-PUB-160730-7
- ocrl (OCRL inositol polyphosphate-5-phosphatase): (disrupted) WT + MO2-ocrl ZDB-PUB-130710-85
- pmela (premelanosome protein a): (process quality) WT + MO2-pmela ZDB-PUB-150219-8
- pmelb (premelanosome protein b): (process quality) WT + MO1-pmelb ZDB-PUB-150219-8
- pomca (proopiomelanocortin a): (disrupted) WT + MO1-pomca ZDB-PUB-110110-35
- rax (retina and anterior neural fold homeobox): (disrupted) rx3<s399/s399> ZDB-PUB-140410-17

Further genes annotated to more specific terms (11):
cfap418 rab3ip cep131 inpp5e bbs4 cct2 exoc5 cdc42 arl6 mkks rab11a

Identifier: GO:0032400
Synonyms: melanosome localisation
Parent terms: is a pigment granule localization
Child terms with annotated genes: establishment of melanosome localization (11); melanosome transport (11)
